GO term: coenzyme A catabolic process
Species: Drosophila melanogaster
Database: Gene Ontology annotations
Description: The chemical reactions and pathways resulting in the breakdown of coenzyme A, 3'-phosphoadenosine-(5')diphospho(4')pantatheine, an acyl carrier in many acylation and acyl-transfer reactions in which the intermediate is a thiol ester.
Identifier: GO:0015938
Synonyms: CoA catabolism; coenzyme A breakdown; coenzyme A catabolism; coenzyme A degradation
Parent terms: is a coenzyme A metabolic process; is a sulfur compound catabolic process; is a purine-containing compound catabolic process; is a nucleoside phosphate catabolic process
Aspect: biological process
Evidence codes: IBA biological aspect of ancestor

Genes annotated directly (1):
- CG11095 (uncharacterized protein): involved in, IBA
